dilated cardiomyopathy 1W
Homo sapiens, Alliance of Genome Resources disease annotations

A dilated cardiomyopathy that has material basis in mutation in the VCL gene on chromosome 10q22.2.

Identifier: DOID:0110446
Synonyms: CMD1W
Parent terms: is a monogenic disease; is a dilated cardiomyopathy
Evidence codes: IAGP association of genotype and phenotype

Associated genes (1):
- VCL (vinculin): implicated, IAGP
